pulmonary venoocclusive disease 1
Rattus norvegicus, Rat Genome Database disease ontology annotations

A pulmonary venoocclusive disease that has material basis in heterozygous mutation in the BMPR2 gene on chromosome 2q33.

Identifier: DOID:0081268
Synonyms: pulmonary veno-occlusive disease 1; pulmonary venoocclusive disease 1, autosomal dominant; PVOD1
Parent terms: is a autosomal dominant disease; is a pulmonary venoocclusive disease
Evidence codes: ISO sequence orthology

Genes annotated directly (2):
- Eif2ak4 (eukaryotic translation initiation factor 2 alpha kinase 4): ISO from ClinVar PMID:24033266
- Bmpr2 (bone morphogenetic protein receptor type 2): ISO from OMIM; ISO from ClinVar PMID:10903931
